Compound: SB 203580
Species: Homo sapiens
Database: DSigDB
Evidence: ChEMBL activity

Targets (8):
- MAPK14 (mitogen-activated protein kinase 14)
- CYP1A2 (cytochrome P450 family 1 subfamily A member 2): AC50 630.96 nM; AC50 3981.07 nM
- CYP3A4 (cytochrome P450 family 3 subfamily A member 4): AC50 1258.93 nM; AC50 501.19 nM; Potency 1258.9 nM; Potency 501.2 nM
- CYP2C9 (cytochrome P450 family 2 subfamily C member 9): AC50 1995.26 nM; Potency 1995.3 nM
- CYP2C19 (cytochrome P450 family 2 subfamily C member 19): Potency 39.8 nM; AC50 39.81 nM
- HSD17B10 (hydroxysteroid 17-beta dehydrogenase 10): Potency 19952.6 nM; Potency 39810.7 nM; Potency 31622.8 nM
- MAPK1 (mitogen-activated protein kinase 1): Potency 12589.3 nM; Potency 25118.9 nM
- MAPKAPK2 (MAPK activated protein kinase 2)
